Relations of Homo sapiens KCNJ14 in MSigDB transcription factor motif sets, through Pathway Commons

KCNJ14 has its expression controlled by LEF1; PAX4; SP1; ZEB1; ZIC1.